# malate dehydrogenase activity

Organism: Candida dubliniensis CD36
Source: Gene Ontology annotations
Aspect: molecular function
Evidence codes: IEA electronic annotation

Catalysis of the reversible conversion of pyruvate or oxaloacetate to malate.

Genes annotated directly (3):
- MDH1 (malate dehydrogenase): enables, IEA
- MDH1-1 (malate dehydrogenase): enables, IEA
- MDH1-3 (malate dehydrogenase): enables, IEA

Further genes annotated to more specific terms (1):
MAE1

Identifier: GO:0016615
Parent terms: is a oxidoreductase activity, acting on CH-OH group of donors
Child terms with annotated genes: malic enzyme activity (1)
